Pericyte, Subcutaneous adipose tissue
Homo sapiens, CellMarker 2.0

Cell Ontology: CL:0000669
Papers: Adipogenic potential of adipose stem cell subpopulations. Plastic and reconstructive surgery 2011 (PMID 21572381)
Tissue: Subcutaneous adipose tissue
Condition: normal

Marker genes (3):
- PECAM1 (platelet and endothelial cell adhesion molecule 1): reported as CD31; experiment (PMID 21572381)
- MCAM (melanoma cell adhesion molecule): reported as CD146; experiment (PMID 21572381)
- CD34 (CD34 molecule): experiment (PMID 21572381)
